# response to oxygen levels (GO:0070482)

Organism: Rattus norvegicus
Source: miEAA, GO Annotations indirect mature

microRNAs (4):
- rno-miR-150-5p
- rno-miR-203a-3p
- rno-miR-29a-3p
- rno-miR-29b-3p
